Organism: Homo sapiens
Source: Enrichr library Rummagene transcription factors
Set type: gene sets mined from supplementary tables of open-access papers
Resource: https://rummagene.com/

Genes (39):
PPP2R2C, PITPNM3, SPATA17, FMO3, NR2E3, SHROOM4, RIBC1, COL24A1, PLPP3, GPR68, TENM4, PPARGC1A, DUSP23, C1RL, INHA, ASB16, PEX5L, HOXB8, KIF23, NTPCR, MICAL2, NOTCH3, RNF207, RAMP1, EPHB6,
PARP9, PSMB8, BCAT1, F2RL1, TK1, BNC2, COL14A1, MARCHF4, PPFIBP2, OR2W3, METAP1D, ZNF219, FRAS1, NUAK1

Gene set: PMC7339813-Supplementary Data2.docx-51-ZNF883 ZNF883
Study: PMC7339813
